# negative regulation of membrane repolarization during cardiac muscle cell action potential

Organism: Rattus norvegicus
Source: Gene Ontology annotations
Aspect: biological process
Evidence codes: ISO sequence orthology

Any process that stops, prevents or reduces the frequency, rate or extent of membrane repolarization during cardiac muscle cell action potential.

Genes annotated directly: involved in, ISO (4):
- Mir1a-1 (microRNA 1a-1)
- Mir133a1 (microRNA 133a-1)
- Mir1 (microRNA 1)
- Mir3582 (microRNA 3582)

Further genes annotated to more specific terms (1):
- Kcne3 (potassium voltage-gated channel subfamily E regulatory subunit 3)

Identifier: GO:1905032
Synonyms: down regulation of membrane repolarization during cardiac muscle cell action potential; down-regulation of membrane repolarization during cardiac muscle cell action potential; downregulation of membrane repolarization during cardiac muscle cell action potential
Parent terms: is a negative regulation of biological process; is a regulation of membrane repolarization during cardiac muscle cell action potential
Regulates: negatively regulates membrane repolarization during cardiac muscle cell action potential
Child terms with annotated genes: negative regulation of membrane repolarization during ventricular cardiac muscle cell action potential (1)
